protein N-linked glycosylation
Nakaseomyces glabratus CBS 138, Gene Ontology annotations

A protein glycosylation process in which a carbohydrate or carbohydrate derivative unit is added to a protein via the N4 atom of an asparagine residue.

Identifier: GO:0006487
Synonyms: protein amino acid N-linked glycosylation
Parent terms: is a glycoprotein biosynthetic process
Child terms with annotated genes: dolichol-linked oligosaccharide biosynthetic process (9); N-glycan processing (1)
Aspect: biological process
Evidence codes: IEA electronic annotation; IGI genetic interaction; ISA sequence alignment

Genes annotated directly (1):
- VRG4 (GDP-mannose transporter): acts upstream of or within, IGI with SGD:S000003193 PMID:12185838; ISA PMID:12185838

Genes annotated directly: acts upstream of or within, IEA (4):
- CAGL0L02365g
- CAGL0L01243g
- CAGL0A04587g
- ALG6 (dolichyl-P-Glc:Man(9)GlcNAc(2)-PP-dolichol alpha-1,3-glucosyltransferase)

Further genes annotated to more specific terms (8):
CAGL0L06556g OCH1 CAGL0D01122g CWH41 ALG5 CAGL0C01727g CAGL0J04378g CAGL0E04180g
